Organism: Danio rerio
Source: FishEnrichr library GO Biological Process GeneRIF
Set type: genes linked to the term through PubMed papers that mention both

Genes (10):
100885852 adgrg6 dre-mir-132-1 dre-mir-132-2 dre-mir-212 gnrh3 kitlga oprm1 ptger3 rab5aa

Gene list: regulation of protein kinase A signaling (GO:0010738)
